Transcription factor: KDM2A (lysine demethylase 2A)
Species: Homo sapiens
Database: ChEA3 tissue library, lymphatic
Content: genes co-expressed with the factor in samples of this tissue

Co-expressed genes (300):
WIPF1, BAZ2A, CYTH1, ETS1, PACS1, BTN3A1, SIDT1, BRD2, MBP, PTPRC, RUNX3, BTN3A3, CCDC88C, RNF44, BICRAL, TRAF1, PPP2R5C, MLLT6, PHF12, SIK3, SPOCK2, SF1, POM121C, FNBP4, TATDN2,
IL10RA, GGA3, STX16-NPEPL1, QRICH1, ADCY7, SNRNP200, CXCR4, TRIM62, TRAPPC10, SYNRG, ZBTB40, LAX1, MADD, NLRP1, UBAP1L, PCNX2, DCAF5, ZNF740, SFI1, NLRC5, IKZF1, ACIN1, AKNA, RP4-816N1.8, PIP4K2A,
OSBPL7, OGT, EML4, NLRC3, JMJD7-PLA2G4B, EPB41, KIF21B, TRANK1, NXF1, JADE2, SLC9A8, CD5, SMARCC2, MTERF4, FYN, ZNF142, CASP8, TRIM66, ARHGEF1, GVINP1, EEIG1, EMB, MPHOSPH8, RBM33, RBL2,
RP11-686D22.10, JAK3, CNOT6L, PIK3R1, FCHSD1, BTN2A1, FAM78A, ZBTB25, CRTC2, RP11-797H7.1, BICDL1, PDE3B, ITPKB, STK10, KHNYN, MSL2, ABCC1, PLEKHG2, ANKHD1, PRPF38B, TRAV29DV5, TRAV24, RNF216, GTPBP1, KANSL1,
DENND1C, CYLD, ZNF384, CPSF7, SEMA4D, RASAL3, RAPGEF1, P2RY10, CD7, KDM2B, ARHGAP30, NUP210, SMCR8, ARL4C, CNNM3, MECP2, RINL, CDC42SE1, NKTR, SAFB2, PIANP, MAU2, DNHD1, CREBZF, POLG,
CTD-2010I16.1, CXorf38, VPS39, CDC42SE2, RP11-311P8.2, EZH1, RASSF5, CLEC2D, DDX5, GPR155, USP36, AC093162.5, ZC3H18, SLAMF6, ZNF655, FCMR, STAT5A, POM121, SARAF, ACSS1, SMAD3, SPMIP8, PLCXD2, IL7R, FBRS,
TMEM63A, LPIN2, MAN2B2, ZNF548, ZBTB4, TTC22, RASA3, P2RY8, SETD1B, NTN5, SRRM2, FNBP1, ARID1A, DNAH1, ATXN7, PHC3, ZFP36L2, TSSK4, HPS4, MAP3K14, TRIM14, ZNF592, KAT6A, DIAPH1, ZC3H12D,
TENT5C, LY9, LPIN1, RP13-346H10.2, UBASH3A, CRYBG1, ATXN1L, CARD8, PLA2G6, HSPE1P18, EVL, INTS6L, TRIM22, KDM4C, PCNX3, CHD2, GPR132, GPRIN3, GSDMB, RNF19A, CELF1, ARHGAP45, SLFN14, TCAF2, ITK,
PFKFB3, OLFM5P, TRAV12-1, TRAV27, ZBTB14, CCL3L3, DEF6, GOLGA2P5, IRAK4, ZNF783, TRAV35, ADA2, SF3A1, PIK3IP1, ZNF767P, DIDO1, BIRC3, MAGEE1, YPEL1, KMT2B, CBFA2T2, PASK, DENND4B, FMNL1, NFATC2,
TRAV10, RP11-261C10.7, SBF1, CHST11, RABL2B, ANKHD1-EIF4EBP3, PYGO2, PBXIP1, ATXN7L1, GPATCH8, ANKRD11, NDST2, STAT6, RP13-93L13.1, HELB, SPG11, TBC1D25, LPAR5, CNNM4, ZCCHC2, TUBGCP6, BRD1, CARMIL2, RAB11FIP4, SPATA32,
SH3GL1P1, TRAV17, MAML1, TRBV6-8, TRIM38, ZNF827, SLC38A1, ALOX12, POLG2, DUSP16, CYFIP2, PAG1, HNRNPH1, TAB2, DTHD1, PRRC2B, SF3B1, AMPD3, MAP3K12, SFMBT1, N4BP1, SLC7A6, HLA-B, PLXNA3, MEF2D,
CSGALNACT2, STX16, GMIP, PRSS53, PPP1R3E, ZFC3H1, TRAF3, LINS1, SLC25A53, KRT17P8, SEPTIN6, RP11-274B21.4, ZNF671, NELL2, ATM, IQGAP2, ABCC10, TRAV19, MAP3K5, ZBTB24, MED15, SLC35E2B, KMT2A, ZHX2, ADAR
